Krt20
Mus musculus, miEAA, miRTarBase mature

microRNAs (3):
mmu-miR-3078-5p, mmu-miR-466l-3p, mmu-miR-742-3p
